GO term: carnitine transmembrane transporter activity
Species: Rattus norvegicus
Database: Gene Ontology annotations
Description: Enables the transfer of carnitine across a membrane. Carnitine is a compound that participates in the transfer of acyl groups across the inner mitochondrial membrane.
Identifier: GO:0015226
Synonyms: vitamin Bt transporter activity
Parent terms: is a quaternary ammonium group transmembrane transporter activity; is a modified amino acid transmembrane transporter activity
Child terms with annotated genes: carnitine:O-acyl-L-carnitine antiporter activity (1); (R)-carnitine transmembrane transporter activity (3)
Aspect: molecular function
Evidence codes: IDA direct assay; IEA electronic annotation; IMP mutant phenotype; ISO sequence orthology

Genes annotated directly (5):
- Slc16a9 (solute carrier family 16, member 9): enables, IEA; ISO
- Slc22a16 (solute carrier family 22 member 16): enables, ISO
- Slc22a21 (solute carrier family 22 (organic cation transporter), member 21): enables, ISO
- Slc22a4 (solute carrier family 22 member 4): enables, IEA; ISO
- Slc22a5 (solute carrier family 22 member 5): enables, IDA PMID:10454528; IDA PMID:10525100; IDA PMID:10636865; IDA PMID:12644265; 5 more

Further genes annotated to more specific terms (3):
- Slc22a1 (solute carrier family 22 member 1)
- Slc25a20 (solute carrier family 25 member 20)
- Slc6a14 (solute carrier family 6 member 14)
